Organism: Mus musculus
Source: DIANA-TarBase v9

Targets supported by HITS-CLIP (3):
Lzts3, Pmp22, Tmem64

microRNA: mmu-miR-1906
